Lung-pericyte Cell
Homo sapiens, Enrichr library Tabula Sapiens

Set type: marker genes of a cell type
Resource: https://tabula-sapiens-portal.ds.czbiohub.org/

Genes (100):
- RPL13A (ribosomal protein L13a)
- RPS8 (ribosomal protein S8)
- ID3 (inhibitor of DNA binding 3)
- MT-CYB (mitochondrially encoded cytochrome b)
- RPS9 (ribosomal protein S9)
- RPS27A (ribosomal protein S27a)
- RGN (regucalcin)
- NR2F2 (nuclear receptor subfamily 2 group F member 2)
- CALD1 (caldesmon 1)
- SCGB1A1 (secretoglobin family 1A member 1)
- IGFBP7 (insulin like growth factor binding protein 7)
- TPM2 (tropomyosin 2)
- H3-3B (H3.3 histone B)
- RPL41 (ribosomal protein L41)
- FAU (FAU ubiquitin like and ribosomal protein S30 fusion)
- RPL19 (ribosomal protein L19)
- PPP1R14A (protein phosphatase 1 regulatory inhibitor subunit 14A)
- RPL7A (ribosomal protein L7a)
- RPS4X (ribosomal protein S4 X-linked)
- TMSB4X (thymosin beta 4 X-linked)
- MT-ND3 (mitochondrially encoded NADH dehydrogenase 3)
- MT-CO1 (mitochondrially encoded cytochrome c oxidase I)
- RHOB (ras homolog family member B)
- RPL34 (ribosomal protein L34)
- RPS14 (ribosomal protein S14)
- COL4A2 (collagen type IV alpha 2 chain)
- MT-ATP6 (mitochondrially encoded ATP synthase 6)
- ITGB1 (integrin subunit beta 1)
- LGALS1 (galectin 1)
- MT-ND4 (mitochondrially encoded NADH dehydrogenase 4)
- MT-CO3 (mitochondrially encoded cytochrome c oxidase III)
- HIGD1B (HIG1 hypoxia inducible domain family member 1B)
- MT2A (metallothionein 2A)
- VIM (vimentin)
- RPS7 (ribosomal protein S7)
- MYL6 (myosin light chain 6)
- RPL8 (ribosomal protein L8)
- RPS19 (ribosomal protein S19)
- GJA4 (gap junction protein alpha 4)
- SLPI (secretory leukocyte peptidase inhibitor)
- COX4I2 (cytochrome c oxidase subunit 4I2)
- TIMP1 (TIMP metallopeptidase inhibitor 1)
- ACTA2 (actin alpha 2, smooth muscle)
- TXNIP (thioredoxin interacting protein)
- CST3 (cystatin C)
- CD63 (CD63 molecule)
- MT-ND2 (mitochondrially encoded NADH dehydrogenase 2)
- COL4A1 (collagen type IV alpha 1 chain)
- INMT (indolethylamine N-methyltransferase)
- KLF2 (KLF transcription factor 2)
- MYL12A (myosin light chain 12A)
- MT1M (metallothionein 1M)
- RPL32 (ribosomal protein L32)
- RPS3A (ribosomal protein S3A)
- COXFA4L2 (cytochrome c oxidase hypoxia associated subunit FA4L2)
- FTH1 (ferritin heavy chain 1)
- KCNK3 (potassium two pore domain channel subfamily K member 3)
- SPARCL1 (SPARC like 1)
- IGFBP2 (insulin like growth factor binding protein 2)
- RPL30 (ribosomal protein L30)
- ITM2B (integral membrane protein 2B)
- PTMA (prothymosin alpha)
- RPL35A (ribosomal protein L35a)
- RPS27 (ribosomal protein S27)
- FTL (ferritin light chain)
- TPT1 (tumor protein, translationally-controlled 1)
- IFITM3 (interferon induced transmembrane protein 3)
- TAGLN (transgelin)
- DDX5 (DEAD-box helicase 5)
- CEBPD (CCAAT enhancer binding protein delta)
- ZFP36 (ZFP36 zinc finger CCCH-type)
- A2M (alpha-2-macroglobulin)
- RPL9 (ribosomal protein L9)
- CALM2 (calmodulin 2)
- RPS18 (ribosomal protein S18)
- EIF1 (eukaryotic translation initiation factor 1)
- JUND (JunD proto-oncogene, AP-1 transcription factor subunit)
- PDGFRB (platelet derived growth factor receptor beta)
- RPL28 (ribosomal protein L28)
- TMSB10 (thymosin beta 10)
- B2M (beta-2-microglobulin)
- SPARC (secreted protein acidic and cysteine rich)
- EEF1A1 (eukaryotic translation elongation factor 1 alpha 1)
- GPX3 (glutathione peroxidase 3)
- RPL3 (ribosomal protein L3)
- MT1E (metallothionein 1E)
- MYL9 (myosin light chain 9)
- TPM1 (tropomyosin 1)
- RPLP1 (ribosomal protein lateral stalk subunit P1)
- RPL18 (ribosomal protein L18)
- CD81 (CD81 molecule)
- MT-CO2 (mitochondrially encoded cytochrome c oxidase II)
- RPL11 (ribosomal protein L11)
- ACTG1 (actin gamma 1)
- S100A6 (S100 calcium binding protein A6)
- TIMP3 (TIMP metallopeptidase inhibitor 3)
- BGN (biglycan)
- EZR (ezrin)
- DPYSL2 (dihydropyrimidinase like 2)
- RPS23 (ribosomal protein S23)
